LDHA (Homo sapiens): relations recorded in curated interaction databases

LDHA interacts with AAR2 (BioGRID) [PMID 28515276]; AARS1 (HPRD) [PMID 16263121]; ABAT (BioGRID) [PMID 26344197]; ABCC9 (BioGRID/HPRD) [PMID 12145195]; ACAA2 (BioGRID) [PMID 31536960]; ACADM (BioGRID) [PMID 26344197]; ACD (IntAct/BioGRID) [PMID 21044950]; ACTG1 (HPRD) [PMID 16263121]; ACTN1 (HPRD) [PMID 16263121]; ADK (BioGRID) [PMID 26344197]; AGR2 (BioGRID) [PMID 30575818, 31436131]; AGRN (BioGRID) [PMID 29872149]; AHCY (IntAct) [PMID 28877994]; AHSA1 (BioGRID) [PMID 26693507]; AKAP1 (BioGRID) [PMID 34079125]; AKAP12 (BioGRID) [PMID 35271311]; AKT1 (BioGRID) [PMID 16027165]; ALDH1B1 (BioGRID) [PMID 26344197]; ALDH2 (BioGRID) [PMID 26344197]; ALDH4A1 (BioGRID) [PMID 26344197]; ALDOA (BioGRID/HPRD) [PMID 16263121, 26344197]; ALDOC (BioGRID) [PMID 35831314]; ALG2 (BioGRID) [PMID 35271311]; ANAPC2 (BioGRID) [PMID 34079125]; ANXA11 (BioGRID) [PMID 26344197].
LDHA interacts with APOL3 (IntAct/BioGRID) [PMID 30021884]; APRT (BioGRID) [PMID 26344197]; AR (BioGRID) [PMID 32814769]; ARF1 (BioGRID) [PMID 26344197]; ARF4 (BioGRID) [PMID 26344197]; ARF5 (BioGRID) [PMID 26344197]; ARHGAP24 (IntAct/BioGRID) [PMID 32203420]; ARL10 (BioGRID) [PMID 35844135]; ARNT (BioGRID) [PMID 25974097]; ARPC1B (BioGRID) [PMID 36380368]; ASB9 (BioGRID) [PMID 24337577]; ASS1 (BioGRID) [PMID 35271311]; ATF1 (BioGRID) [PMID 25192599]; ATF2 (IntAct/BioGRID) [PMID 22304920]; ATF6 (BioGRID) [PMID 31536960]; ATG16L1 (BioGRID) [PMID 30196744]; ATG5 (BioGRID) [PMID 33024031]; ATIC (BioGRID) [PMID 31536960]; BAG1 (BioGRID) [PMID 34428256]; BAP1 (BioGRID) [PMID 35446349]; BCAR1 (IntAct) [PMID 28007913]; BCAT1 (BioGRID) [PMID 31536960]; BCCIP (BioGRID) [PMID 22863883]; BIRC3 (BioGRID) [PMID 30948266]; BMI1 (IntAct) [PMID 34316702].
LDHA interacts with BRCA1 (BioGRID) [PMID 26831064]; BRD4 (BioGRID) [PMID 31239290]; BROX (BioGRID) [PMID 26344197]; BZW1 (BioGRID) [PMID 22863883]; C11orf58 (BioGRID) [PMID 22863883]; CALD1 (BioGRID) [PMID 35271311]; CAND1 (IntAct/BioGRID) [PMID 21145461]; CAT (BioGRID) [PMID 26344197]; CBFA2T3 (BioGRID) [PMID 25974097]; CCDC8 (BioGRID) [PMID 24711643]; CCNF (BioGRID) [PMID 33729478, 36114006]; CCT3 (BioGRID) [PMID 26344197]; CCT6B (BioGRID) [PMID 26344197]; CD274 (BioGRID) [PMID 32941674]; CDC73 (BioGRID) [PMID 27462432]; CDH1 (BioGRID) [PMID 25468996]; CDK2 (BioGRID) [PMID 21319273]; CEP290 (IntAct/BioGRID) [PMID 26638075]; CFL1 (BioGRID) [PMID 26344197]; CFL2 (BioGRID) [PMID 26344197]; CFTR (IntAct/BioGRID) [PMID 26618866, 29924966, 31324722, 36012204]; CHMP4C (BioGRID) [PMID 31586073]; CKAP5 (IntAct/BioGRID) [PMID 26496610]; CLIP1 (BioGRID) [PMID 35271311]; CNDP2 (BioGRID) [PMID 22863883].
LDHA interacts with COX15 (IntAct/BioGRID) [PMID 29128334]; CPT1A (BioGRID) [PMID 32859246]; CSE1L (BioGRID) [PMID 22863883]; CTSD (BioGRID) [PMID 26344197]; CTSH (BioGRID) [PMID 35831314]; CTTN (IntAct) [PMID 28877994]; CUL3 (IntAct/BioGRID) [PMID 21145461, 35563538]; CUL5 (IntAct/BioGRID) [PMID 21145461]; CUL7 (BioGRID) [PMID 24711643]; DDRGK1 (BioGRID) [PMID 32807901]; DHFR2 (BioGRID) [PMID 34079125]; DLD (IntAct/BioGRID) [PMID 22863883, 29128334]; DNM1L (IntAct/BioGRID) [PMID 29128334]; DOCK8 (IntAct/BioGRID) [PMID 32203420]; DSTN (BioGRID) [PMID 26344197]; DUX4 (IntAct/BioGRID) [PMID 26816005]; DUX4L9 (IntAct/BioGRID) [PMID 26816005]; DYNLL1 (HPRD) [PMID 14760703]; ECT2 (BioGRID) [PMID 22990118]; EEF1AKMT3 (BioGRID) [PMID 23349634]; EEF2 (HPRD) [PMID 16263121]; EFTUD2 (BioGRID) [PMID 28515276]; EIF3H (HPRD) [PMID 16263121]; EIF3M (HPRD) [PMID 16263121]; ELOVL1 (BioGRID) [PMID 35271311].
LDHA interacts with EMC1 (BioGRID) [PMID 27342126]; ENO1 (BioGRID) [PMID 26344197]; EP300 (BioGRID) [PMID 33742100]; EPHX2 (BioGRID) [PMID 31536960]; ERCC6L (IntAct/BioGRID) [PMID 26496610]; ESR2 (BioGRID) [PMID 29509190]; ETFA (BioGRID) [PMID 26344197]; EZH2 (BioGRID) [PMID 36517590]; FAF1 (BioGRID) [PMID 28443643]; FAH (BioGRID) [PMID 26344197]; FAHD1 (BioGRID) [PMID 26344197]; FANCD2 (BioGRID) [PMID 31180492]; FASN (HPRD) [PMID 16263121]; FBXO6 (BioGRID) [PMID 22268729]; FBXW7 (BioGRID) [PMID 33658012, 35359405]; FGD5 (BioGRID) [PMID 33762435]; FGFR1 (BioGRID) [PMID 32572027]; FH (BioGRID) [PMID 26344197]; FHIP2B (IntAct) [PMID 34882091]; FLNA (HPRD) [PMID 16263121]; FN1 (IntAct/BioGRID) [PMID 19738201]; FNDC3A (BioGRID) [PMID 32963011]; FTO (BioGRID) [PMID 22863883]; FUS (BioGRID) [PMID 25192599]; FZR1 (BioGRID) [PMID 33306668].
LDHA interacts with GAA (BioGRID) [PMID 26344197]; GABARAPL1 (IntAct) [PMID 20562859]; GAPDH (HPRD) [PMID 16263121]; GNAI2 (HPRD) [PMID 16263121]; GNAI3 (BioGRID) [PMID 22863883]; GNB2 (BioGRID) [PMID 37689310]; GSK3A (IntAct/BioGRID) [PMID 30824926]; GSR (BioGRID) [PMID 22863883]; GSTO1 (BioGRID) [PMID 26344197]; HADH (BioGRID) [PMID 35831314]; HDAC1 (IntAct/BioGRID) [PMID 26949739]; HDAC5 (BioGRID) [PMID 21081666]; HDAC6 (BioGRID) [PMID 35676659]; HDLBP (BioGRID) [PMID 36244648]; HEATR3 (BioGRID) [PMID 35271311]; HEXIM1 (BioGRID) [PMID 29845934]; HIBADH (BioGRID) [PMID 31536960]; HIF1A (BioGRID) [PMID 25974097]; HNF1A (BioGRID) [PMID 18160415]; HNRNPA1 (BioGRID) [PMID 25324306]; HNRNPD (HPRD) [PMID 12107167]; HOOK2 (IntAct) [PMID 34882091]; HSF1 (BioGRID) [PMID 36339263]; HSP90AA1 (BioGRID) [PMID 16263121]; HSP90AB1 (IntAct/BioGRID/HPRD) [PMID 16263121].
LDHA interacts with HSPA1A (BioGRID/HPRD) [PMID 16263121, 32687490]; HSPA1B (BioGRID/HPRD) [PMID 16263121, 32687490]; HSPA7 (BioGRID) [PMID 32687490]; HSPA8 (IntAct/BioGRID) [PMID 23523103, 32687490]; HSPA9 (BioGRID) [PMID 26344197]; HSPH1 (HPRD) [PMID 16263121]; HULC (BioGRID) [PMID 32572027]; HUWE1 (BioGRID) [PMID 25147182]; IARS2 (HPRD) [PMID 16263121]; IDE (BioGRID) [PMID 26344197]; IFI44L (IntAct/BioGRID) [PMID 30833792]; IKZF1 (BioGRID) [PMID 35583604]; IKZF3 (BioGRID) [PMID 35583604]; IMPDH2 (BioGRID) [PMID 31536960]; IRF2 (IntAct/BioGRID) [PMID 30833792]; ISG15 (BioGRID) [PMID 16009940]; ITGA4 (BioGRID) [PMID 22623428]; JUN (IntAct) [PMID 25609649]; KAT2A (BioGRID) [PMID 20946988]; KAT5 (BioGRID) [PMID 20946988]; KCNJ11 (BioGRID/HPRD) [PMID 12145195]; KCTD9 (BioGRID) [PMID 36055981]; KIF11 (IntAct/BioGRID) [PMID 26496610]; KYNU (BioGRID) [PMID 22863883]; LACC1 (IntAct) [PMID 27478939].
LDHA interacts with LDHAL6A (BioGRID) [PMID 33961781]; LDHAL6B (BioGRID) [PMID 22863883]; LDHB (IntAct/BioGRID) [PMID 21516116, 21988832, 22863883, 22939629, 25416956, 25910212 and 5 more]; LDHC (IntAct/BioGRID) [PMID 28514442, 33961781, 35271311]; LGALS9 (BioGRID) [PMID 31995728]; LIG4 (BioGRID) [PMID 22990118]; LRRK2 (IntAct) [PMID 24725412, 31046837]; MAGEL2 (BioGRID) [PMID 34265304]; MAPK10 (IntAct/BioGRID) [PMID 25416956, 31515488, 32296183]; MAPK13 (IntAct) [PMID 19135240]; MAPT (IntAct) [PMID 26269332, 35063084]; MAX (BIND) [PMID 12808131]; MCM2 (BioGRID) [PMID 25963833]; MDH1 (BioGRID/HPRD) [PMID 16263121, 22939629]; MDH2 (BioGRID) [PMID 35831314]; METTL14 (IntAct/BioGRID) [PMID 29507755]; MIF (BioGRID) [PMID 26344197]; MKI67 (IntAct/BioGRID) [PMID 26949251]; MKLN1 (BioGRID) [PMID 34383978]; MOB3C (BioGRID) [PMID 37536630]; MSX2 (BioGRID) [PMID 35356984]; MTHFD1 (HPRD) [PMID 16263121]; MYC (BIND/BioGRID) [PMID 12808131, 29467282, 32140074]; MYG1 (HPRD) [PMID 16263121]; MYH9 (HPRD) [PMID 16263121].
LDHA interacts with NAA40 (BioGRID) [PMID 33916271]; NAGK (BioGRID) [PMID 22863883]; NANS (HPRD) [PMID 16263121]; NAPA (IntAct) [PMID 28877994]; NAPG (IntAct) [PMID 28877994]; NDN (IntAct/BioGRID) [PMID 32529326]; NDRG1 (IntAct/BioGRID/HPRD) [PMID 17220478, 22863883]; NFX1 (BioGRID) [PMID 31059266]; NIT2 (BioGRID) [PMID 26344197]; NLRP7 (BioGRID) [PMID 33838681]; NME2 (BioGRID) [PMID 26344197]; NMRAL1 (BioGRID) [PMID 31796584]; NPEPPS (BioGRID) [PMID 31536960]; NR2C2 (BioGRID) [PMID 30463901]; NTRK1 (BioGRID) [PMID 25921289]; NUDCD2 (BioGRID) [PMID 32665550]; NUMA1 (HPRD) [PMID 16263121]; OBSL1 (BioGRID) [PMID 24711643]; OPTN (BioGRID) [PMID 33545068]; OTUB1 (IntAct) [PMID 26752685]; PAFAH1B3 (BioGRID) [PMID 22863883]; PARK7 (BioGRID) [PMID 26344197]; PAXIP1 (BioGRID) [PMID 22990118]; PCDH7 (BioGRID) [PMID 36762613]; PCK1 (BioGRID) [PMID 21726808].
LDHA interacts with PCNA (IntAct/BioGRID) [PMID 20849852, 26030842]; PDHA1 (BioGRID) [PMID 26344197]; PDIA3 (BioGRID) [PMID 22863883]; PEPD (BioGRID) [PMID 26344197]; PGD (BioGRID) [PMID 22863883]; PGK1 (BioGRID/HPRD) [PMID 16263121, 26344197]; PGM1 (BioGRID) [PMID 26344197]; PHB1 (BioGRID) [PMID 27025967]; PHGDH (IntAct) [PMID 28877994]; PHLPP1 (BioGRID) [PMID 33397691]; PHOSPHO1 (IntAct/BioGRID) [PMID 28330616]; PIH1D1 (BioGRID) [PMID 28515276]; PINK1 (BioGRID) [PMID 31300519]; PKM (BioGRID/HPRD) [PMID 16263121, 26344197]; PLEKHA4 (BioGRID) [PMID 31091453]; PLEKHA7 (IntAct) [PMID 28877994]; POT1 (IntAct/BioGRID) [PMID 21044950]; PPIA (BioGRID) [PMID 26344197]; PPM1K (IntAct/BioGRID) [PMID 28330616]; PPME1 (BioGRID) [PMID 26499835]; PPT1 (BioGRID) [PMID 26217791, 26344197]; PRCP (BioGRID) [PMID 26344197]; PRDX2 (BioGRID) [PMID 26344197]; PRDX5 (BioGRID) [PMID 26344197]; PRDX6 (BioGRID) [PMID 35831314].
LDHA interacts with PRKCSH (BioGRID) [PMID 26344197]; PRKDC (HPRD) [PMID 16263121]; PRKN (IntAct/BioGRID) [PMID 25959826, 32929329, 35256949, 35509820]; PRMT1 (BioGRID) [PMID 34728620]; PRNP (BioGRID) [PMID 36543142]; PRPF8 (BioGRID) [PMID 28515276]; PSAT1 (HPRD) [PMID 16263121]; PSMA3 (BioGRID) [PMID 22079093]; PSMB5 (HPRD) [PMID 16263121]; PSMB7 (BioGRID) [PMID 35271311]; PSMC2 (BioGRID) [PMID 26344197]; PTEN (BioGRID) [PMID 32249768]; PTPRF (BioGRID) [PMID 25458010]; RAB1A (BioGRID) [PMID 26344197]; RAB1B (BioGRID) [PMID 26344197]; RAB21 (BioGRID) [PMID 35271311]; RAB25 (BioGRID) [PMID 37232246]; RAB4A (BioGRID) [PMID 37232246]; RAB5A (BioGRID) [PMID 26344197]; RAB5C (BioGRID) [PMID 26344197]; RAB6B (BioGRID) [PMID 26344197]; RAF1 (BioGRID) [PMID 36244648]; RANBP9 (BioGRID) [PMID 34383978]; RBM39 (BioGRID) [PMID 28302793]; RECQL4 (BioGRID) [PMID 29229926].
LDHA interacts with REPS1 (BioGRID) [PMID 35271311]; RIGI (BioGRID) [PMID 32513696]; RIN3 (IntAct/BioGRID) [PMID 32552912]; RIOK1 (BioGRID) [PMID 21081503]; RNF2 (BioGRID) [PMID 24457600]; RNF8 (BioGRID) [PMID 35831895]; RPA1 (BioGRID) [PMID 24332808]; RPA2 (BioGRID) [PMID 24332808]; RPA3 (BioGRID) [PMID 24332808]; RPL5 (HPRD) [PMID 16263121]; RPL7 (HPRD) [PMID 16263121]; RPLP0 (HPRD) [PMID 16263121]; RPN1 (IntAct) [PMID 28877994]; RPRD1B (IntAct) [PMID 28877994]; RPS3A (HPRD) [PMID 16263121]; RPS4X (HPRD) [PMID 16263121]; RPS6 (HPRD) [PMID 16263121]; RPS6KA1 (BioGRID) [PMID 22863883]; RPSA (IntAct/HPRD) [PMID 16263121, 28877994]; RPTOR (BioGRID) [PMID 25940091]; RRBP1 (IntAct) [PMID 28877994]; RSPRY1 (IntAct) [PMID 28877994]; RUFY1 (BioGRID) [PMID 36282215]; SAFB (IntAct) [PMID 28877994]; SAR1B (BioGRID) [PMID 35271311].
LDHA interacts with SDC4 (IntAct) [PMID 28877994]; SDHA (IntAct/BioGRID) [PMID 29128334]; SDHB (BioGRID) [PMID 26344197]; SEC13 (IntAct) [PMID 28877994]; SEC23A (IntAct) [PMID 28877994]; SEC23B (IntAct) [PMID 28877994]; SEC24C (IntAct) [PMID 28877994]; SEH1L (IntAct) [PMID 28877994]; SEMA7A (IntAct) [PMID 28877994]; SEPHS1 (IntAct) [PMID 28877994]; SEPTIN2 (IntAct) [PMID 28877994]; SEPTIN7 (IntAct) [PMID 28877994]; SERF2 (HPRD) [PMID 16263121]; SERPINH1 (IntAct) [PMID 28877994]; SET (IntAct) [PMID 28877994]; SETD1A (IntAct) [PMID 28877994]; SF1 (IntAct) [PMID 28877994]; SFPQ (IntAct) [PMID 28877994]; SGF29 (IntAct) [PMID 28877994]; SGTA (IntAct) [PMID 28877994]; SH3GL1 (IntAct) [PMID 28877994]; SH3KBP1 (IntAct) [PMID 28877994]; SHKBP1 (IntAct) [PMID 28877994]; SIPA1L3 (IntAct) [PMID 28877994]; SKI (BioGRID) [PMID 25670202].
LDHA interacts with SLBP (IntAct) [PMID 28877994]; SLC5A5 (BioGRID) [PMID 31672844]; SMN1 (IntAct) [PMID 28877994]; SMN2 (IntAct) [PMID 28877994]; SMS (BioGRID) [PMID 22863883]; SMTN (IntAct) [PMID 28877994]; SNAI1 (BioGRID) [PMID 29331416]; SNRNP70 (IntAct) [PMID 28877994]; SNW1 (IntAct) [PMID 28877994]; SNX9 (IntAct) [PMID 28877994]; SOAT1 (IntAct/BioGRID) [PMID 29128334]; SOD1 (IntAct/BioGRID) [PMID 26344197, 29128334]; SORBS1 (IntAct) [PMID 28877994]; SORBS2 (IntAct) [PMID 28877994]; SORD (BioGRID) [PMID 22863883, 26344197]; SOX2 (BioGRID) [PMID 34732716]; SPARC (BioGRID) [PMID 31536960]; SPG11 (IntAct); SPINT1 (IntAct) [PMID 28877994]; SPR (BioGRID) [PMID 26344197]; SPTAN1 (IntAct/HPRD) [PMID 16263121, 28877994]; SPTBN1 (IntAct) [PMID 28877994]; SQSTM1 (IntAct/BioGRID) [PMID 26043024, 28877994, 32859246]; SRC (IntAct) [PMID 28877994]; SRPK2 (BioGRID) [PMID 34133714].
LDHA interacts with SRRM2 (IntAct) [PMID 28877994]; SRRT (IntAct) [PMID 28877994]; SSR1 (IntAct) [PMID 28877994]; STAU1 (BioGRID) [PMID 23125841]; STOML2 (IntAct) [PMID 28877994]; STON2 (IntAct) [PMID 28877994]; STUB1 (BioGRID) [PMID 29511337]; SUCLG2 (BioGRID) [PMID 26344197]; TAF1 (BIND) [PMID 12808131]; TALDO1 (BioGRID) [PMID 26344197, 35831314]; TAOK1 (BioGRID) [PMID 35271311]; TARDBP (BioGRID) [PMID 29715546]; TCEA1 (BioGRID) [PMID 22863883]; TCP1 (HPRD) [PMID 16263121]; TERF1 (IntAct/BioGRID) [PMID 21044950]; TET2 (BioGRID) [PMID 29735542]; TEX101 (IntAct/BioGRID) [PMID 30097533]; TFAP2A (IntAct) [PMID 24835590]; TFCP2 (BioGRID) [PMID 31501420]; TIFAB (IntAct) [PMID 32101751]; TINF2 (IntAct/BioGRID) [PMID 21044950]; TKT (BioGRID) [PMID 26344197]; TNIP2 (BioGRID) [PMID 27609421]; TP53 (BioGRID) [PMID 32807901]; TPI1 (BioGRID) [PMID 26344197].
LDHA interacts with TPM3 (HPRD) [PMID 16263121]; TPT1 (IntAct) [PMID 27607350]; TRIM25 (BioGRID) [PMID 29117863]; TRIM26 (BioGRID) [PMID 33869196]; TRIM37 (BioGRID) [PMID 33194618]; TRIM67 (BioGRID) [PMID 36215168]; TUBA1A (IntAct) [PMID 27291054]; TUBB (BioGRID) [PMID 34079125]; TUBB3 (IntAct) [PMID 27291054]; UBA1 (HPRD) [PMID 16263121]; UBC (BioGRID) [PMID 27182664]; UBE2E2 (IntAct) [PMID 19549727]; UBE2M (BioGRID) [PMID 28581483]; UFD1 (BioGRID) [PMID 26344197]; UFL1 (BioGRID) [PMID 32807901]; ULK1 (BioGRID) [PMID 31959741]; UNK (BioGRID) [PMID 25737280]; UPF2 (BioGRID) [PMID 15231747]; USP14 (BioGRID) [PMID 30425250]; USP38 (BioGRID) [PMID 31874856]; VCAM1 (IntAct/BioGRID) [PMID 19738201, 22623428]; VCL (BIND) [PMID 15163412]; VCP (BioGRID) [PMID 35562734]; VDAC1 (IntAct/BioGRID) [PMID 29128334]; VIRMA (BioGRID) [PMID 29507755].
LDHA interacts with WDR1 (BioGRID) [PMID 26344197]; WDR5 (BioGRID) [PMID 33022573]; XPO1 (HPRD) [PMID 16263121]; XRN1 (BIND/IntAct/BioGRID/HPRD) [PMID 15231747]; YAP1 (BioGRID) [PMID 31501420]; YWHAQ (BioGRID) [PMID 15161933]; YWHAZ (IntAct) [PMID 15161933]; ZC3H18 (BioGRID) [PMID 29298432]; ZC3H7A (BioGRID) [PMID 30995489]; ZFP36L2 (BioGRID) [PMID 29449217]; ZNF746 (BioGRID) [PMID 25315684]; ZRANB1 (BioGRID) [PMID 35944360].
LDHA is in a complex with LDHB (IntAct) [PMID 14681455, 15117937, 24816116, 31146503, 33505966].